Disease: congenital hypomyelinating neuropathy 2
Species: Mus musculus
Database: Rat Genome Database disease ontology annotations
Description: A congenital hypomyelinating neuropathy that has material basis in heterozygous mutation in the MPZ gene on chromosome 1q23.
Identifier: DOID:0070679
Synonyms: CHN2
Parent terms: is a autosomal dominant disease; is a congenital hypomyelinating neuropathy
Evidence codes: IAGP association of genotype and phenotype; ISO sequence orthology

Genes annotated directly (2):
- Mpz (myelin protein zero): IAGP from MouseDO; ISO from OMIM; ISO from ClinVar PMID:10093067
- Rho (rhodopsin): ISO from ClinVar
